Organism: Homo sapiens
Source: Enrichr library Rummagene signatures
Set type: gene sets mined from supplementary tables of open-access papers
Resource: https://rummagene.com/

Labelled down (36):
- ABCC3 (ATP binding cassette subfamily C member 3)
- AKR1B10 (aldo-keto reductase family 1 member B10)
- AKR1B15 (aldo-keto reductase family 1 member B15)
- ALDH3A1 (aldehyde dehydrogenase 3 family member A1)
- ALG1 (ALG1 chitobiosyldiphosphodolichol beta-mannosyltransferase)
- ALG1L2 (ALG1 chitobiosyldiphosphodolichol beta-mannosyltransferase like 2)
- ANO8 (anoctamin 8)
- ATP8B4 (ATPase phospholipid transporting 8B4 (putative))
- BCAT1 (branched chain amino acid transaminase 1)
- BHLHE22 (basic helix-loop-helix family member e22)
- BLNK (B cell linker)
- C2CD4A (C2 calcium dependent domain containing 4A)
- CA3 (carbonic anhydrase 3)
- CARD14 (caspase recruitment domain family member 14)
- CBLN4 (cerebellin 4 precursor)
- CBX3 (chromobox 3)
- CCDC78 (coiled-coil domain containing 78)
- CCL11 (C-C motif chemokine ligand 11)
- CCL13 (C-C motif chemokine ligand 13)
- CCL2 (C-C motif chemokine ligand 2)
- CCL8 (C-C motif chemokine ligand 8)
- CCNE1 (cyclin E1)
- CCR1 (C-C motif chemokine receptor 1)
- CCR10 (C-C motif chemokine receptor 10)
- CD209 (CD209 molecule)
- CD70 (CD70 molecule)
- CD79A (CD79a molecule)
- CDCA7 (cell division cycle associated 7)
- CDKN2A (cyclin dependent kinase inhibitor 2A)
- CEBPE (CCAAT enhancer binding protein epsilon)
- CENPW (centromere protein W)
- CERCAM (cerebral endothelial cell adhesion molecule)
- CFAP107 (cilia and flagella associated protein 107)
- GATD3 (glutamine amidotransferase class 1 domain containing 3)
- LKAAEAR1 (LKAAEAR motif containing 1)
- STPG3 (sperm-tail PG-rich repeat containing 3)

Set: PMC6969427-10020 2019 135 MOESM1 ESM.xlsx-COPD-IPF-Down-Regulated DIPs
Study: PMC6969427
